Organism: Homo sapiens
Source: Alliance of Genome Resources disease annotations
Evidence codes: IEA electronic annotation

Associated genes (1):
- PTGER2 (prostaglandin E receptor 2): marker via orthology, IEA based on Ptger2 (Rno)

Disease: secondary hyperparathyroidism of renal origin
Identifier: DOID:12465
Synonyms: hyperparathyroidism due to renal insufficiency
Parent terms: is a secondary hyperparathyroidism; is a kidney disease
